Set: Leukostasis
Species: Homo sapiens
Database: Harmonizome dataset DISEASES Text-mining Gene-Disease Association Evidence Scores 2025
Set type: disease
Association: gene-disease associations from automated text-mining of biomedical literature
Measurement: association by text-mining

Genes (205):
ICAM1, VCAM1, ITGB2, CCL2, IL1B, IL6, TNF, SELE, OCLN, AKR1B1, CXCL8, CDH5, PGF, SELP, TJP1, PTGS2, ANGPT2, ITGAM, NOS3, FLT1, PPARA, FLT3, RMC1, KDR, ALB,
INS, HIF1A, PRKCB, SORD, CYBB, ITGAL, PTPRC, AGT, SERPINF1, KLKB1, REN, AGER, VLDLR, CXCL12, ABL1, FGF2, RBP3, TLR4, TEK, MMP9, PECAM1, CXCL10, AIF1, NPM1, ACTB,
VEGFB, CD34, IL1A, CASP3, ANGPT1, RHO, FAM209B, MPO, TXNIP, CASP1, HMGB1, EDN1, KNG1, IFNG, TGFB1, CX3CL1, SNAP47, AKT1, CD40, F3, THBD, NOS1, CLDN5, AGTR1, IGF1,
NFKB1, CCL5, PPARG, RPE65, NOX4, CSF3, CCL3, IL10, FASLG, PPARD, CD33, CX3CR1, ITGA4, EPO, SERPINE1, SOCS3, KIT, ANPEP, NOS2, NFKBIA, FN1, ACE, PLG, PTPRB, PXDN,
F2, PXDNL, BCR, SERPINA4, KCNJ10, CD40LG, POU4F1, IL18, CDS1, SELPLG, CXCR4, P2RX7, AOC3, SIRT1, LRP6, BDKRB2, BDNF, RARA, HMOX1, CCR5, CCL4, RAPGEF3, BDKRB1, SLC1A3, GPX3,
EGR1, CXCL1, STAT3, NOX1, RLBP1, DDOST, IL17A, GPX6, GPX5, GPX8, CFH, NGF, GPX7, BCL2, CRP, GPX2, IL1R1, ALOX15, JUN, TXN, PRKCZ, GFAP, SELL, NCF1, LOX,
CEBPA, CCN2, CCL8, SCGB1D1, GFPT2, CD4, MAPK3, NLRP3, SST, CD59, TLR2, PDGFC, GAPDH, STAP2, CCR2, COL18A1, ATP6AP2, BMP8A, DNTT, TP53, CYBA, CYCS, CD19, IL2, SERPINC1,
ARG2, DUOX1, RUNX1, PDGFB, CD38, MYD88, PIK3CD, IL3, TNFRSF1A, PIK3CG, CD44, PIK3CB, NFE2L2, FCGR1A, SRC, NCAM1, ASPG, KLK2, SMPD1, ASXL1, C3, FLT4, ROBO4, FCGR3B, APOE,
VEGFD, CTNNB1, VEGFC, ADIPOQ, GFPT1
